# MEF2C (myocyte enhancer factor 2C)

Organism: Homo sapiens
Source: GTRD 20.06
Method: at least one ChIP-seq meta-cluster of the factor in the promoter, -1000 to +100 bp from the transcription start site

Bound genes (2122):
AAGAB AAMDC ABCA6 ABCA7 ABCD2 ABCE1 ABCF2 ABCG1 ABHD3 ABI2 AC003092.1 AC003991.1 AC004241.4 AC004461.2 AC004637.1 AC004691.1 AC004918.4 AC005089.1 AC005253.1 AC005537.1 AC005696.1 AC006581.1 AC007881.2 AC008083.3 AC008269.1
AC008507.2 AC008572.1 AC008805.2 AC009126.1 AC009127.1 AC009955.2 AC010273.2 AC010761.2 AC012081.1 AC012640.3 AC013726.1 AC015795.1 AC018552.2 AC020891.3 AC020900.1 AC022784.3 AC024475.1 AC025031.4 AC025465.1 AC026336.3 AC026495.1 AC027031.2 AC027228.2 AC036214.2 AC067817.1
AC067930.1 AC073218.1 AC073964.1 AC074029.3 AC079305.1 AC083843.2 AC084291.1 AC087239.1 AC087749.2 AC090457.1 AC090826.2 AC091182.2 AC091705.1 AC092068.1 AC092120.1 AC092171.4 AC099508.2 AC099541.1 AC099542.1 AC099681.2 AC100835.1 AC104123.1 AC104758.5 AC109597.2 AC110285.6
AC110769.1 AC111182.1 AC113192.3 AC114956.1 AC127002.2 AC127029.2 AC132825.2 AC132872.1 AC133065.1 AC135178.4 AC144450.1 AC145207.1 AC145285.3 AC242426.2 AC242426.3 AC243773.1 AC245014.3 ACAD9 ACBD4 ACKR3 ACP3 ACSF3 ACSL1 ACTA2 ACTB
ACTR10 ADAM28 ADAMTS4 ADAMTS6 ADAMTS7P4 ADAMTSL4 ADAMTSL4-AS2 ADAP1 ADAP2 ADAT2 ADCY10P1 ADCY5 ADD3 ADGRD1 ADGRG1 ADGRL1 ADI1P3 ADNP ADPGK AFF1 AFF3 AFTPH AGO2 AGPAT3 AHSA2P
AIP AIRIM AKAP11 AKAP13 AKR1B1 AKR1B15 AKT2 AL022323.3 AL023806.1 AL049775.3 AL078612.1 AL121845.4 AL133551.1 AL135999.3 AL138995.1 AL139099.1 AL157786.1 AL158801.3 AL158817.1 AL160035.1 AL353613.1 AL353708.3 AL355095.1 AL355300.1 AL357033.3
AL358933.1 AL359710.1 AL359880.1 AL365295.1 AL450468.2 AL589765.6 AL590302.1 AL627171.1 AL645608.1 ALB ALDH1A2 ALG1 ALG10 ALG10B ALK ALKBH2 ALOX15P2 ALPL ALS2 AMOTL2 AMPD3 ANAPC10 ANAPC13 ANKRA2 ANKRD11
ANKRD11-AS2 ANKRD17 ANKRD24 ANKRD34A ANKRD40 ANKRD50 ANKRD55 ANKRD55-AS1 ANKRD6 ANXA11 ANXA3 ANXA6 AOX2P AP000769.2 AP000786.1 AP001189.5 AP001208.1 AP003472.2 AP2A2 AP2B1 AP3M2 AP3S2 AP4B1 AP4E1 APH1B
APOLTP AQP1 ARAP1 ARAP2 ARF4 ARFGEF1 ARFGEF1-DT ARFRP1 ARHGAP10 ARHGAP31-AS1 ARHGAP42 ARHGAP42-AS1 ARHGAP44 ARHGAP45 ARHGAP9 ARHGDIB ARHGEF12 ARHGEF2 ARHGEF2-AS1 ARHGEF6 ARHGEF7 ARHGEF9 ARHGEF9-IT1 ARID1A ARID1B
ARID2 ARL6IP4 ARL8B ARMC2 ARPC5L ARRB2 ARSG ARTN ARVCF ASB16 ASB8 ASPSCR1 ASS1 ASXL1 ASXL2 ATF3 ATF7IP ATG16L1 ATG5 ATG7 ATP1A1 ATP2C1 ATP5MC2 ATP6V0A2 ATP6V0D1
ATP6V0D1-DT ATP6V1D ATR ATXN1L ATXN2L ATXN7 ATXN7L3B AURKAIP1 AURKBP1 AVL9 AZIN2 B2M B3GAT1-DT B3GLCT B4GALT6 B4GALT7 B4GAT1 B4GAT1-DT BABAM1 BACE1 BAG4 BANK1 BARD1 BAZ2A BBOF1
BBX BCAP29 BCAR1 BCAS4 BCKDHB BCL2 BCL9L BEND6 BFAR BHLHE40 BIN1 BIRC3 BMS1 BMS1P4 BMS1P4-AGAP5 BNIP1 BPIFA2 BPNT1 BRD10 BRF1 BRF2 BTBD17 BTF3L4 BTG1 BTRC
BUB1 BUB1B BUD23 BX284668.6 BZW2 C11orf24 C11orf68 C12orf42 C12orf57 C16orf89 C16orf95 C17orf75 C19orf38 C19orf67 C1QL1P1 C3 C3orf52 C5orf15 CA5B CAB39 CABLES2 CACNA1A CALCOCO1 CALM1 CALML4
CAMK1D CAMTA1 CAPS2 CARM1 CASKIN2 CASP8 CAST CAVIN3 CBX8 CC2D1B CCAR2 CCDC28A CCDC28A-AS1 CCDC57 CCDC59 CCDC77 CCDC88A CCL15 CCL2 CCL21 CCL3 CCL3-AS1 CCL3L3 CCNB1IP1 CCNL1
CCNT2 CCR2 CCT2 CCT4 CCZ1B CD164 CD226 CD36 CD37 CD44 CDC123 CDC42SE2 CDCA8 CDH17 CDHR3 CDK14 CDK17 CDK5RAP3 CDKN2AIP CDKN2C CEACAM3 CEBPA CEBPA-DT CENPE CENPU
CEP128 CEP135 CEP152 CEP170 CEP250 CEP44 CEP85 CERCAM CETP CFAP73 CFLAR CFLAR-AS1 CFTR CHAF1A CHD9 CIAO2A CIAO3 CIB2 CIRBP CITED2 CKB CLASP1 CLASP2 CLEC14A CLEC16A
CLEC2D CLEC7A CLIC5 CLK3 CLN3 CLPTM1L CLTC CLUH CLUL1 CMPK2 CMTR1 CNNM4 CNR2 CNTN4-AS2 CNTRL COA1 COA6-AS1 COG5 COIL COL12A1 COL16A1 COL21A1 COL4A3 COLCA1 COMMD10
COMTD1 COPE COPS4 COPS7B COQ8B CORO7 COX16 COX5BP2 COX7CP3 CPAP CPNE2 CPNE8 CREB5 CRELD1 CRHR1 CRK CRTC2 CRYL1 CSK CSN1S1 CSRNP2 CT55P2 CTNNB1 CTR9 CTSA
CTSC CUL4A CWC27 CXCL10 CXCL12 CYB561A3 CYBB CYP11A1 CYP1B1 CYP4V2 CYREN DAAM1 DAB1 DACT3 DACT3-AS1 DAPK1 DAXX DAZAP1 DAZL DCAF17 DCLRE1B DCPH1 DCUN1D4 DDB2 DDN
DDX18 DDX21 DDX49 DECR1 DEGS1 DENND1B DENND2B DENND4A DENND4B DENND5A DENND5B DENND5B-AS1 DEPDC5 DEPP1 DGAT2L6 DGKD DGKZ DHRS3 DHRS4-AS1 DIP2B DISP2 DLGAP1-AS6 DLL4 DMAP1 DMRTA2
DMXL2 DNAI7 DNAJA3 DNAJB12 DNAJB13 DNAJB2 DNAJC17 DNAJC27 DNAJC3 DNM2 DNPEP DOCK2 DOCK4-AS1 DOCK7 DOCK7-DT DOT1L DPF3 DPH5-DT DPRXP3 DPY19L4 DRAP1 DSE DST DSTYK DTD1
DTWD2 DUS1L DUSP10 DUSP16 DUSP22 DUSP8 DZIP1L EDEM3 EDN2 EEA1 EEF1AKMT1 EEFSEC EEIG2 EFHC1 EFNA5 EGR2 EHD4-AS1 EIF2B4 EIF2S1 EIF3J-DT EIF4E EIF4E2 EIF5B ELAVL4 ELP2
EMC7 ENDOU ENPP1 ENPP3 ENSG00000004866 ENSG00000111850 ENSG00000122043 ENSG00000124224 ENSG00000133961 ENSG00000137843 ENSG00000171570 ENSG00000179082 ENSG00000181222 ENSG00000181355 ENSG00000184220 ENSG00000188185 ENSG00000196295 ENSG00000197912 ENSG00000203709 ENSG00000203804 ENSG00000213016 ENSG00000213443 ENSG00000215023 ENSG00000215105 ENSG00000215154
ENSG00000215878 ENSG00000217801 ENSG00000220739 ENSG00000223393 ENSG00000224032 ENSG00000224043 ENSG00000224078 ENSG00000224110 ENSG00000224220 ENSG00000224407 ENSG00000224732 ENSG00000225513 ENSG00000225625 ENSG00000225760 ENSG00000226233 ENSG00000226419 ENSG00000226441 ENSG00000226549 ENSG00000227036 ENSG00000227854 ENSG00000228262 ENSG00000228293 ENSG00000228430 ENSG00000228639 ENSG00000228737
ENSG00000229228 ENSG00000229388 ENSG00000230021 ENSG00000230284 ENSG00000230530 ENSG00000230731 ENSG00000231210 ENSG00000231236 ENSG00000231544 ENSG00000233235 ENSG00000233272 ENSG00000233396 ENSG00000233529 ENSG00000233537 ENSG00000233626 ENSG00000233766 ENSG00000233825 ENSG00000234350 ENSG00000234629 ENSG00000234784 ENSG00000235013 ENSG00000235035 ENSG00000235088 ENSG00000235181 ENSG00000235629
ENSG00000235665 ENSG00000235848 ENSG00000235888 ENSG00000236054 ENSG00000236591 ENSG00000236867 ENSG00000236928 ENSG00000237294 ENSG00000237298 ENSG00000237797 ENSG00000238123 ENSG00000238220 ENSG00000238290 ENSG00000239783 ENSG00000240050 ENSG00000240180 ENSG00000240875 ENSG00000241907 ENSG00000243243 ENSG00000244036 ENSG00000244301 ENSG00000244879 ENSG00000245552 ENSG00000245904 ENSG00000248092
ENSG00000248138 ENSG00000248458 ENSG00000248537 ENSG00000248587 ENSG00000248621 ENSG00000249249 ENSG00000249372 ENSG00000249572 ENSG00000249627 ENSG00000249881 ENSG00000250860 ENSG00000251276 ENSG00000253186 ENSG00000253553 ENSG00000253603 ENSG00000254450 ENSG00000254638 ENSG00000254677 ENSG00000254732 ENSG00000254791 ENSG00000255400 ENSG00000255973 ENSG00000256128 ENSG00000256151 ENSG00000256282
ENSG00000256385 ENSG00000256986 ENSG00000257287 ENSG00000257327 ENSG00000257488 ENSG00000258373 ENSG00000258427 ENSG00000258446 ENSG00000259003 ENSG00000259347 ENSG00000259513 ENSG00000259641 ENSG00000259685 ENSG00000259953 ENSG00000260101 ENSG00000260173 ENSG00000260483 ENSG00000260766 ENSG00000261459 ENSG00000261717 ENSG00000261832 ENSG00000263709 ENSG00000263809 ENSG00000264920 ENSG00000265118
ENSG00000266885 ENSG00000267001 ENSG00000267436 ENSG00000268804 ENSG00000268870 ENSG00000269307 ENSG00000269495 ENSG00000269540 ENSG00000269961 ENSG00000270435 ENSG00000270604 ENSG00000270708 ENSG00000271040 ENSG00000271332 ENSG00000271355 ENSG00000271361 ENSG00000271680 ENSG00000272259 ENSG00000272273 ENSG00000272438 ENSG00000272523 ENSG00000273015 ENSG00000273154 ENSG00000273155 ENSG00000273184
ENSG00000273674 ENSG00000273860 ENSG00000274317 ENSG00000274430 ENSG00000275161 ENSG00000275234 ENSG00000275359 ENSG00000275693 ENSG00000275908 ENSG00000276784 ENSG00000277465 ENSG00000277752 ENSG00000278050 ENSG00000278144 ENSG00000278215 ENSG00000278896 ENSG00000278922 ENSG00000279019 ENSG00000279048 ENSG00000279140 ENSG00000279250 ENSG00000279491 ENSG00000279587 ENSG00000279591 ENSG00000279628
ENSG00000279775 ENSG00000279901 ENSG00000279939 ENSG00000280037 ENSG00000280078 ENSG00000280082 ENSG00000280132 ENSG00000280194 ENSG00000280260 ENSG00000280320 ENSG00000280326 ENSG00000280987 ENSG00000282501 ENTR1 EPAS1 EPM2AIP1 EPOP EPS15 ERBIN ERC1 ERCC1 ERCC5 ERCC6L2 ERCC6L2-AS1 ERG28
ERGIC2 ERICH3-AS1 ERLIN2 ERMN ERRFI1 ESF1 ESM1 ESR1 ETFRF1 ETV5-AS1 ETV6 EVL EXD3 EXOC1 EXOC7 EXOSC3 EYA2 EYS FAF1 FAM107B FAM117A FAM124B FAM174B FAM3C FAR2
FBXO34 FBXO34-AS1 FBXW11 FCHO1 FCN1 FCRLA FCSK FDPSP9 FERMT3 FEZ2 FGD6 FGF9 FGR FHL1 FHOD1 FLI1 FLJ38576 FLOT1 FLT3LG FNBP1L FNTA FOSB FOXN3 FOXP1 FRA10AC1
FRG1 FRG1-DT FRG1CP FRG1HP FRMD3 FRMD4A FRY FSD2 FTH1 FUOM FYTTD1 FZD9 G6PC3 G6PD GABARAP GABBR2 GABPA GABPB1 GALNT12 GALT GAMT GAPDHP55 GARS1 GAS5 GAS7
GASK1B GASK1B-AS1 GATAD2A GBA1 GBF1 GCLM GCN1 GEMIN8 GFI1 GFI1B GFM1 GFM2 GGNBP2 GIMAP6 GIN1 GJA3 GLIS3 GLUD1P3 GMDS GNA15-DT GNAS GNE GNG12 GNPTAB GNPTG
GOLGA7 GOLGA8M GORASP2 GPBP1 GPR107 GPR18 GPR199P GPR55 GRAMD1A GRAMD1B GRIN2A GRINA GRK2 GRK4 GRM4 GRSF1 GSN GSN-AS1 GSTCD GSTZ1 GTF2A1 GTF2A1-AS1 GTF2B GTF2H4 GTF3C3
GTPBP2 GUSB GYS1 GYS2 H1-10 H2BC5 H2BC6 H2BC8 H4C4 HAL HARS1 HARS2 HAUS8 HBG1 HDAC5 HDAC7 HDAC9 HDGF HDLBP HEBP2 HEMGN HENMT1 HEXD HEY2 HHEX
HHIP HILPDA HILPDA-AS1 HINT1 HIRA HIST1H3B HIVEP1 HLA-DMB HMBS HMG20A HMGA1 HMGB1 HMGB4 HMGCL HMGCR HNRNPA1 HNRNPK HNRNPM HOXA-AS3 HPS4 HSD11B1 HSD17B12 HSD17B3 HSF2BP HSP90AB1
HSPB1 HSPH1 ICAM1 ICAM2 IDH3A IDH3B IER2 IFIT1 IFT122 IGF1R IGFLR1 IGHMBP2 IGHV3-63 IGKV4-1 IGLVI-70 IGSF10 IKZF2 IKZF3 IL12A IL12RB1 IL1R1 IL21R IL23R IL2RB IL3RA
IL40 IL4I1 IL6R-AS1 IL6ST IL9RP6 IMMP2L INO80B INO80B-WBP1 INPP4B INPPL1 INSR INTS12 INTS14 INTS15 INTS9 INTU IPCEF1 IQCH IRAG2 IRF4 ISG15 IST1 ITGA10 ITGAL ITGB1
ITGB7 ITGB8 ITGB8-AS1 ITPKC ITPR1 ITPR1-DT ITSN1 JADE1 JAG1 JCHAIN JMJD1C JPX JRK KANSL3 KAT6A KBTBD2 KBTBD6 KBTBD6-DT KCNJ11 KCNN3 KCTD17 KCTD2 KCTD20 KCTD5 KDM1A
KDM3B KDM4B KDM5A KDSR KEL KIAA0232 KIAA0930 KIF13A KIF21B KIF6 KIF9 KLF11 KLF2 KLF2-DT KLF6 KLF7 KLHDC10 KLHDC2 KLHL18 KLHL8 KLLN KLRK1-AS1 KMT2A KPNB1 KPNB1-DT
KRABD2 KRAS KRT20 KRTAP5-AS1 LACTB2-AS1 LAMP1 LAMP3 LARP7P4 LAS1L LATS1 LCP1 LDLRAD4 LDLRAP1 LGALS13 LIMA1 LIMK1 LIMS1 LINC-PINT LINC00158 LINC00240 LINC00339 LINC00536 LINC00635 LINC00879 LINC00898
LINC00973 LINC00989 LINC01010 LINC01117 LINC01121 LINC01132 LINC01234 LINC01260 LINC01348 LINC01353 LINC01366 LINC01435 LINC01460 LINC01480 LINC01547 LINC01635 LINC01649 LINC01686 LINC01779 LINC01805 LINC01852 LINC01923 LINC01970 LINC02026 LINC02090
LINC02098 LINC02174 LINC02289 LINC02392 LINC02426 LINC02439 LINC02541 LINC02608 LINC02615 LINC02642 LINC02709 LINC02777 LINC02898 LINC02901 LINC02909 LINC02980 LINC03022 LINC03034 LIPT1 LITAF LMBR1 LMNA LMO4 LNCATV LOC100129456
LOC100130357 LOC100130801 LOC101926956 LOC101927237 LOC101927702 LOC101927798 LOC101928008 LOC102723701 LOC105369167 LOC105369908 LOC105370532 LOC105372705 LOC105372725 LOC105373496 LOC105375878 LOC105375903 LOC105375924 LOC105375976 LOC105376892 LOC107986178 LOC124900198 LOC124900529 LOC124901405 LOC124901582 LOC124902923
LOC124903031 LOC124904522 LOC124904890 LOC124906209 LOC124906343 LOC127814295 LONP2 LOXL2-AS1 LRATD2 LRIG1 LRP1 LRRC14B LRRC37A3 LRRC37A6P LRRC63 LRRC8D LRRK2 LRSAM1 LSP1 LTBP2 LTV1P1 LY9 LYN LZIC LZTFL1
LZTS2 MACF1 MACROD2 MAD1L1 MADCAM1 MADD MADD-AS1 MAF1 MAGOHB MAK MALAT1 MALL MAN2C1 MANEAL MAP1LC3B2 MAP3K12 MAP4K3 MAPK1IP1L MAPKAPK5 MAPKAPK5-AS1 MARCHF8 MARF1 MATR3 MBTPS2 MCL1
MCM2 MCM6 MCUR1 MDH1 MDM2 ME1 MED23 MED24 MED4 MED6 MEF2A MEF2C MEF2C-AS1 MEF2D MELTF METAP1 METTL25 METTL9 MFSD11 MFSD12 MIB1 MID1IP1 MIDEAS MIR1284 MIR142HG
MIR1538 MIR3142HG MIR3190 MIR3622B MIR3667HG MIR3913-1 MIR3934 MIR4425 MIR4437 MIR4498 MIR4512 MIR4733HG MIR510 MIR5188 MIR520A MIR548AW MIR584 MIR6083 MIR620 MIR652 MIR7845 MIR8074 MIR9-3HG MKKS MKNK1
MKNK2 MKRN2 MKRN2OS MLEC MLH1 MLLT1 MMP2 MNDA MNT MOB3A MOG MOK MON1B MPG MPHOSPH9 MPP7 MRPL21 MRPL40 MRPL44 MRPL58 MRPS18C MRPS30 MRPS30-DT MRPS31 MRPS31P5
MRPS33 MRTFA MRTFA-AS1 MS4A1 MT-CO1 MT-ND6 MT-RNR1 MT-TE MT-TF MT-TP MT-TQ MT-TT MT-TW MT1E MTA1 MTCO3P12 MTERF4 MTF2 MTHFD1L MTIF2 MTND1P15 MTPN MTSS1 MTUS2 MTUS2-AS2
MTX2 MVD MYCT1 MYLK3 MYO18A MYO1C MYO3B-AS1 MYO9B MYOF N4BP2 NAB1 NACC1 NADK NAE1 NAGK NAGPA NAMPT NAP1L1 NAPA NAV3 NBN NCBP2 NCBP2AS2 NCBP3 NCOA3
NDST1 NDUFAF1 NDUFAF5 NDUFS4 NDUFV2 NDUFV3 NEAT1 NEK3 NEK6 NEK8 NEURL2 NFAT5 NFE2L2 NFKB2 NFKBIA NFS1 NFX1 NFXL1 NFYB NIBAN1 NIBAN2 NIBAN3 NIF3L1 NIN NINJ2-AS1
NIPSNAP2 NKAPD1 NKIRAS1 NKTR NLRP4 NMNAT1 NMNAT2 NMUR1 NOL9 NOP14 NOXA1 NPC1 NPLOC4 NPNT NPTN NR2C1 NR3C1 NR3C1P1 NR4A1 NR4A2 NR4A3 NREP NRG4 NRP2 NRXN1
NSA2 NSFL1C NSMCE3 NTAN1 NTHL1 NUDT5 NUF2 NUP42 NUP85 NUP88 ODAD2 ODAD3 ODR4 OFD1 OGFOD3 OLFM2 OMA1 OR1X5P OR2G6 OR3A1 OR5H1 OSBPL9P3 OTUD4 OTUD5 OTX2P2
OXTR PABPC4 PACRG-AS2 PAFAH1B3 PAG1 PAK6-AS1 PALS2 PAM PARAIL PARD3B PARN PARP1 PARP10 PASK PAX1 PBX1 PCDHGC3 PCDHGC5 PCID2 PCMTD2 PCNP PCNT PDCD1 PDE3B PDE4B
PDE4D PDE4D-AS1 PDE6D PDE8A PDS5B PEA15 PELI2 PEMT PER1 PEX3 PF4V1 PFDN5 PFKL PGK1 PGM1 PHACTR3 PHACTR3-AS1 PHF12 PHF24 PHIP PHLDB1 PHLDB2 PICALM PIGA PIGG
PIH1D2 PIK3C3 PIPOX PITPNM2 PITRM1 PLA2G4C PLB1 PLCB1-IT1 PLCL2 PLD1 PLD3 PLEK PLEKHA4 PLEKHG7 PLEKHM3 PLEKHN1 PLK1 PLPP4 PMCH PNISR PNOC PNRC1 POLDIP3 POLG2 POLR1A
POLR2K POMT2 PON1 POP7 POR PPCDC PPFIBP2 PPIL3 PPIP5K2 PPM1A PPP1R12C PPP1R16B PPP1R18 PPP1R37 PPP1R3A PPP1R3B PPP2R5A PPP4R3B PPP4R3B-DT PPP6R2 PPT2 PPT2-EGFL8 PPWD1 PRECSIT PRELID3A
PRICKLE1 PRKAB2 PRKAG2 PRKCE PRKCH PRKCSH PRKCZ PRKD2 PROSER2 PRPF8 PRR11 PRRT1 PSCA PSD4 PSIP1 PSMA6 PSMB3 PSMB8 PSMC1P8 PSMC3IP PSMC4 PSMD11 PSME3IP1 PSPHP1 PTEN
PTMA PTPA PTPN6 PTPRC PTPRO PTPRU PTS PUM1 PUM3 PVT1 PWWP3A PXK PXT1 PYCR1 R3HCC1 RAB18 RAB31 RAB4B RABEP1 RABGAP1L-AS1 RABGGTA RAC1P7 RAD21 RAD23B RAD51AP2
RANBP1 RAPGEF1 RAPGEF4 RAPGEF6 RARG RASA1 RASGRP3 RAVER2 RB1 RB1-DT RBBP6 RBM28 RBM42 RBM45 RBM47 RBMS3 RBPJ RCC2 RCOR1 REEP1 REEP2 RERE REV3L REXO4 REXO5
RFESD RFTN1 RGL2 RGS1 RGS3 RGS5 RHBDF1 RHBDF2 RHEB RHEX RHOA RHOB RIGI RILPL2 RIMS2 RINT1 RIPK2 RIPOR2 RMI1 RMND1 RMP24 RN7SKP135 RN7SKP175 RN7SKP192 RN7SKP62
RN7SKP9 RN7SL172P RN7SL38P RN7SL408P RN7SL692P RNA5SP152 RNA5SP205 RNA5SP351 RNA5SP450 RNASEH2C RND1 RNF128 RNU1-78P RNU2-34P RNU2-63P RNU4-18P RNU4-2 RNU4-70P RNU5B-4P RNU5D-1 RNU6-1061P RNU6-205P RNU6-230P RNU6-351P RNU6-354P
RNU6-485P RNU6-60P RNU6-946P RNU6ATAC11P RNU6ATAC34P RNU7-27P RNVU1-14 RNVU1-15 RNVU1-27 RNVU1-28 RNVU1-3 RNVU1-34 RNVU1-4 RNVU1-6 RNVU1-7 ROMO1 ROPN1L RORA-AS1 RPAIN RPL11 RPL12P12 RPL15 RPL21P100 RPL26 RPL26P20
RPL27 RPL37 RPL38 RPL6P25 RPL7AP58 RPL7AP74 RPL7P50 RPLP0P2 RPP40 RPS12 RPS15AP29 RPS19BP1 RPS20 RPS28 RPS29P4 RPS7 RRAGC RRP1B RRS1 RRS1-DT RSAD2 RSF1 RTF2 S100A10 S100A7A
SACM1L SAE1 SAMD4A SAR1B SARNP SBNO1 SCAMP2 SCAMP5 SCARB2 SCIMP SCN3B SCN8A SCRIB SCUBE2 SCYL2P1 SDCCAG8 SDE2 SDF2 SDK1 SEC13 SEC14L1 SEC22C SEC23A SEC61A1 SECTM1
SELENOF SELENOH SELENOT SEMA3E SEMA4B SEMA7A SEPTIN2 SEPTIN5 SEPTIN9-DT SERP1 SERPINA13P SETD2 SFTA2 SGCA SGMS1 SH3BP1 SH3GLB1 SH3TC2-DT SHARPIN SHLD1 SIGMAR1 SIK2 SIRPB2 SIRT1 SIRT6
SLA SLAIN1 SLC12A4 SLC12A8 SLC15A4 SLC16A1 SLC16A13 SLC16A5 SLC17A5 SLC22A23 SLC22A5 SLC22A7 SLC24A1 SLC25A16 SLC26A2 SLC27A2 SLC2A13 SLC35A1 SLC35B1 SLC37A3 SLC38A4-AS1 SLC39A3 SLC41A1 SLC44A1 SLC45A3
SLC7A11-AS1 SLFN13 SLX4IP SLX9 SMAD3 SMARCA2 SMARCD2 SMCO4 SMG6 SMIM14 SMIM14-DT SMIM36 SNAP23 SNAP25-AS1 SNAPC5 SNF8 SNHG12 SNHG17 SNHG31 SNHG32 SNHG4 SNORA13 SNORA68B SNORA75 SNORC
SNORD101 SNORD107 SNORD116-8 SNORD52 SNORD54 SNRPA1 SNRPA1-DT SNRPE SNX1 SNX11 SNX13 SNX14 SNX17 SNX29 SORBS1 SORBS2 SORBS3 SORL1 SOX2-OT SP2 SPAG5 SPATA2 SPATA31D2P SPATA4 SPEG
SPHK1 SPIB SPINK14 SPP1 SPRY2 SPRYD4 SPTAN1 SREBF1 SRGN SRRD SRRM3 SRSF2 SRSF3 SSBP1 SSBP4 ST3GAL1 ST6GAL1 STAG3L4 STAP2 STARD10 STAT1 STAT3 STEEP1 STIM1 STIM2
STING1 STIP1 STK10 STKLD1 STOML1 STPG1 STRIP1 STX16 STX16-NPEPL1 STX4 STX6 STXBP1 STYXL1 SUB1 SUDS3 SULF1 SUN1 SUPT4H1 SURF4 SVIL SYCE2 SYNCRIP SYNJ2 SYNPO2L SYP
SYS1 SYS1-DBNDD2 SYT17 SYT7 SYT9-AS1 TAB1 TACC1 TACC2 TAF12 TAF4 TANK TARS1 TARS2 TAS1R1 TAS2R9 TATDN1 TBC1D1 TBC1D10A TBC1D19 TBC1D4 TBCD TBKBP1 TBL1X TBL1XR1 TBX4
TCEANC TCF4 TCF7 TCTA TCTN1 TCTN3 TDP1 TDRD7 TEDC1 TEFM TEKTIP1 TELO2 TFAM TFEB TFRC TGFB1I1 TGFBI TGM2 TH2LCRR THADA TIAM2 TIGD1 TIMM8A TLCD1 TLDC2
TLE4 TLR5 TM7SF3 TMA7B TMC1 TMED1 TMED9 TMEM117 TMEM131 TMEM138 TMEM167B TMEM170A TMEM237 TMEM242 TMEM277P TMEM35B TMEM39B TMEM41A TMEM63A TMEM9 TMPRSS9 TMX3 TNFAIP3 TNFAIP8 TNFRSF17
TNFSF13B TNFSF14 TNIP2 TNRC18 TNRC6B TNRC6C TNS3 TOB2 TOMM40L TOMM6 TOP3B TOR1AIP1 TP53 TPH2 TPR TPST1 TRA2A TRAC TRAF4 TRAJ6 TRAJ7 TRAM1 TRAPPC2 TRAV14DV4 TRDMT1
TRIM13 TRIM33 TRIM38 TRMT1 TRMT2A TRMU TRPV2 TSC1 TSC22D1 TSC22D3 TSEN15 TSEN54 TSGA10 TSN TSPAN10 TSPAN18 TSPAN7 TSPYL1 TSR3 TTC12 TTC12-DT TTLL9 TUBGCP2 TUBGCP3 TVP23A
TXLNB TXN2 TXNDC12 TXNDC9 U2SURP U2SURP-AS1 UBA7 UBAC2 UBAC2-AS1 UBALD2 UBC UBE2E2 UBE2E2-DT UBE2F UBE2FP3 UBE2H UBE2O UBE3A UBE3D UBIAD1 UBR4 UBTF UHRF2 UIMC1 UNC5CL
UPF2 USP3 USP4 USP48 USP51 USPL1 UTP15 UTRN VANGL1 VARS2 VDR VEZF1 VGLL4 VIRMA-DT VLDLR VLDLR-AS1 VPS16 VPS28 VPS36 VPS37B VPS9D1 VTRNA1-2 VWA7 WASHC5 WASL
WDFY1 WDR1 WDR11 WDR11-DT WDR24 WDR36 WDR41 WDR44 WDR45 WDR7 WDR82 WDR89 WEE2-AS1 WHSC1L2P WIZ WNT10A WRAP53 WWOX WWTR1 XIRP1 XTBD1 XXYLT1 YARS1 YJU2 YWHAH
YY1AP1 Y_RNA Z97198.1 Z99943.1 ZBED1 ZBED5 ZBED5-AS1 ZBTB37 ZBTB43 ZC3H12C ZC3H3 ZC3H6 ZCCHC7 ZCCHC8 ZEB2 ZER1 ZFAND5 ZFAT ZFHX3 ZFP30 ZFP69B ZFP90 ZFR ZFYVE19 ZGPAT
ZMAT2 ZMIZ1 ZMIZ1-AS1 ZNF106 ZNF148 ZNF165 ZNF169 ZNF174 ZNF213 ZNF213-AS1 ZNF23 ZNF236-DT ZNF24 ZNF276 ZNF287 ZNF3 ZNF346 ZNF385A ZNF443 ZNF484 ZNF503-AS1 ZNF527 ZNF529 ZNF580 ZNF581
ZNF609 ZNF687 ZNF687-AS1 ZNF721 ZNF746 ZNF747 ZNF747-DT ZNF768 ZNF770 ZNF790 ZNF790-AS1 ZNF821 ZNF839 ZNF843 ZNF85 ZPBP ZPBP2 ZSCAN12 ZSCAN16-AS1 ZSCAN25 ZSCAN32 ZSWIM6
